Organism: Saccharomyces cerevisiae S288C
Source: Saccharomyces Genome Database phenotype annotations

Genes whose perturbation gives this phenotype (1):
- COB (cytochrome b): gain of function, classical genetics PMID:2547800

Phenotype: resistance to chemicals: increased (stigmatellin A)
Parent terms: is a resistance to chemicals: increased
